Disease: congenital disorder of glycosylation Iw
Species: Danio rerio
Database: Alliance of Genome Resources disease annotations
Description: A congenital disorder of glycosylation I that is characterized by developmental delay, intellectual disability, failure to thrive, hypotonia and seizures and has material basis in homozygous mutation in the STT3A gene on chromosome 11q24.
Identifier: DOID:0080572
Synonyms: CDG1W; CDG Iw; CDGIw; CDG syndrome type Iw; congenital disorder of glycosylation 1w; congenital disorder of glycosylation type 1W
Parent terms: is a congenital disorder of glycosylation type I; is a autosomal recessive disease
Evidence codes: IEA electronic annotation

Associated genes (1):
- stt3a (STT3 oligosaccharyltransferase complex catalytic subunit A): implicated via orthology, IEA based on STT3 (Sce), STT3A (Hsa)
